Organism: Homo sapiens
Source: Gene Ontology annotations
Aspect: biological process
Evidence codes: IDA direct assay; IEA electronic annotation; IMP mutant phenotype; ISS sequence or structural similarity

Genes annotated directly (5):
- ROCK1 (Rho associated coiled-coil containing protein kinase 1): involved in, ISS (occurs in embryonic fibroblast; regulates protein kinase activity); IEA
- AGT (angiotensinogen): acts upstream of, IDA (occurs in cardiac atrium fibroblast) PMID:30729664
- ROCK2 (Rho associated coiled-coil containing protein kinase 2): involved in, ISS (occurs in embryonic fibroblast; regulates protein kinase activity)
- SMAD3 (SMAD family member 3): acts upstream of, IMP (occurs in cardiac atrium fibroblast) PMID:30729664
- MIR27B (microRNA 27b): acts upstream of, IDA (occurs in cardiac atrium fibroblast) PMID:30729664

Genes annotated directly: involved in, IEA (6):
- MAP3K7 (mitogen-activated protein kinase kinase kinase 7)
- COL3A1 (collagen type III alpha 1 chain)
- PRKCG (protein kinase C gamma)
- PTPN1 (protein tyrosine phosphatase non-receptor type 1)
- KL (klotho)
- CYBB (cytochrome b-245 beta chain)

Complexes and other annotated entities (1):
- hsa-miR-23b-3p: acts upstream of, IDA (occurs in cardiac atrium fibroblast) PMID:30729664

Further genes annotated to more specific terms (28):
- ACE
- ACTN2 (actinin alpha 2)
- AGTR1
- AGTR2
- AGTRAP
- AHCYL1 (adenosylhomocysteinase like 1)
- CA2 (carbonic anhydrase 2)
- CAMK2A (calcium/calmodulin dependent protein kinase II alpha)
- CAV1 (caveolin 1)
- CDC6 (cell division cycle 6)
- CYBA (cytochrome b-245 alpha chain)
- DDR2 (discoidin domain receptor tyrosine kinase 2)
- FAT1 (FAT atypical cadherin 1)
- INHBA (inhibin subunit beta A)
- MAS1 (MAS1 proto-oncogene, G protein-coupled receptor)
- MIR143 (microRNA 143)
- MIR145 (microRNA 145)
- NFE2L2 (NFE2 like bZIP transcription factor 2)
- NFKB1 (nuclear factor kappa B subunit 1)
- NONO (non-POU domain containing octamer binding)
- NPPA (natriuretic peptide A)
- PLA2G2A (phospholipase A2 group IIA)
- PRKCD (protein kinase C delta)
- PRKD1 (protein kinase D1)
- RELA (RELA proto-oncogene, NF-kB subunit)
- SLC26A6 (solute carrier family 26 member 6)
- SLC30A10 (solute carrier family 30 member 10)
- SRC (SRC proto-oncogene, non-receptor tyrosine kinase)

GO term: response to angiotensin
Any process that results in a change in state or activity of a cell or an organism (in terms of movement, secretion, enzyme production, gene expression, etc.) as a result of an angiotensin stimulus. Angiotensin is any of three physiologically active peptides (angiotensin II, III, or IV) processed from angiotensinogen.
Identifier: GO:1990776
Parent terms: is a response to peptide hormone
Child terms with annotated genes: cellular response to angiotensin (31)
